Organism: Gallus gallus
Source: Gene Ontology annotations
Aspect: biological process
Evidence codes: IBA biological aspect of ancestor; IEA electronic annotation; ISS sequence or structural similarity

Genes annotated directly (2):
- EMC1 (ER membrane protein complex subunit 1): involved in, IBA; IEA; ISS
- EMC8 (ER membrane protein complex subunit 8): involved in, IBA; IEA

Genes annotated directly: involved in, IEA (5):
EMC2, EMC7, MMGT1, EMC3, WNK1

GO term: protein insertion into ER membrane by stop-transfer membrane-anchor sequence
A process of protein insertion into the endoplasmic reticulum (ER) membrane in which stop-transfer membrane-anchor sequences become an ER membrane spanning helix.
Identifier: GO:0045050
Synonyms: protein insertion into endoplasmic reticulum membrane by stop-transfer membrane-anchor sequence; protein insertion into ER membrane, stop-transfer membrane-anchor sequence mediated; protein-endoplasmic reticulum insertion by stop-transfer membrane-anchor sequence; protein-ER insertion by stop-transfer membrane-anchor sequence; stop-transfer membrane-anchor sequence mediated protein insertion into ER membrane
Parent terms: is a protein insertion into ER membrane
